# L-histidine transmembrane transporter activity

Organism: Bos taurus
Source: Gene Ontology annotations
Aspect: molecular function
Evidence codes: IBA biological aspect of ancestor; IEA electronic annotation; ISS sequence or structural similarity

Enables the transfer of L-histidine from one side of a membrane to the other. L-histidine is 2-amino-3-(1H-imidazol-4-yl)propanoic acid.

Genes annotated directly (4):
- SLC15A4 (solute carrier family 15 member 4): enables, ISS; IBA; IEA
- SLC38A3 (solute carrier family 38 member 3): enables, IBA
- SLC66A1 (solute carrier family 66 member 1): enables, IBA
- SLC7A1 (solute carrier family 7 member 1): enables, IEA

Further genes annotated to more specific terms (1):
SLC38A5

Identifier: GO:0005290
Parent terms: is a aromatic amino acid transmembrane transporter activity; is a basic amino acid transmembrane transporter activity; is a L-amino acid transmembrane transporter activity; is a azole transmembrane transporter activity
Child terms with annotated genes: L-histidine, sodium:proton antiporter activity (1)
